Organism: Homo sapiens
Source: miEAA, miRWalk GO mature

microRNAs (23):
hsa-let-7a-5p, hsa-let-7b-5p, hsa-let-7e-5p, hsa-let-7f-5p, hsa-miR-1-3p, hsa-miR-122-5p, hsa-miR-124-3p, hsa-miR-125b-5p, hsa-miR-128-3p, hsa-miR-155-5p, hsa-miR-15b-5p, hsa-miR-16-5p, hsa-miR-18a-5p, hsa-miR-25-3p, hsa-miR-26b-5p, hsa-miR-320a-3p, hsa-miR-335-5p, hsa-miR-484, hsa-miR-7-5p, hsa-miR-760, hsa-miR-92a-3p, hsa-miR-93-3p, hsa-miR-93-5p

microRNA set: GO0007339 binding of sperm to zona pellucida
